regulation of systemic arterial blood pressure by atrial natriuretic peptide (GO:0003050)
Homo sapiens, miEAA, GO Annotations indirect mature

microRNAs (33):
- hsa-miR-363-5p
- hsa-miR-212-5p
- hsa-miR-588
- hsa-miR-920
- hsa-miR-6791-5p
- hsa-miR-4292
- hsa-miR-3202
- hsa-miR-4428
- hsa-miR-6090
- hsa-miR-4434
- hsa-miR-4533
- hsa-miR-6732-3p
- hsa-miR-877-3p
- hsa-miR-4701-5p
- hsa-miR-4300
- hsa-miR-6726-5p
- hsa-miR-3926
- hsa-miR-3190-3p
- hsa-miR-3192-5p
- hsa-miR-421
- hsa-miR-6745
- hsa-miR-6827-5p
- hsa-miR-6069
- hsa-miR-6770-5p
- hsa-miR-548s
- hsa-miR-7156-3p
- hsa-miR-504-5p
- hsa-miR-4435
- hsa-miR-3187-3p
- hsa-miR-5703
- hsa-miR-5591-5p
- hsa-miR-4516
- hsa-miR-331-3p
